# GATA1 22383799 ChIP-Seq G1ME Mouse

Organism: Mus musculus
Source: Enrichr library ChEA 2022
Set type: target genes near binding peaks of a transcription factor in ChIP experiments
Resource: https://maayanlab.cloud/chea3/

Genes (1606):
Aagab, Aars2, Abcb10, Abcc4, Abcc5, Abcd4, Abcf3, Abcg1, Abhd15, Abhd4, Abt1, Acadl, Acbd4, Acbd6, Ache, Acr, Acsl6, Acss1, Actn4, Actr1b, Acvr2b, Adam17, Adamts14, Adamts6, Adamtsl5,
Adck5, Adcy4, Adcy7, Adipor1, Adm2, Adnp, Adora3, Adra2a, Afap1l1, Agap3, Agbl5, Agfg1, Agfg2, Agpat5, Ahctf1, Ahsa1, Aida, Aifm2, Akap10, Akap7, Akt1, Alad, Alas2, Aldh18a1, Aldh2,
Aldh4a1, Aldh5a1, Aldh8a1, Aldoa, Alg12, Alg6, Alpk3, Als2, Als2cl, Amdhd2, Ammecr1l, Amot, Ang, Angel2, Ank1, Ank3, Ankfy1, Ankra2, Ankrd1, Ankrd16, Ankrd27, Ankrd39, Ankrd44, Ankrd46, Ankrd9,
Anks1b, Ano6, Ano7, Ap1b1, Ap1g2, Ap1m2, Ap2a2, Ap2s1, Ap3b1, Ap3s1, Apaf1, Apbb1ip, Apc, Apc2, Apeh, Apip, Aplf, Apobec2, Apoc1, Apol6, Apold1, Appl1, Appl2, Aqp8, Aqp9,
Arap1, Arap3, Arf1, Arf5, Arfip1, Arhgap17, Arhgap22, Arhgap23, Arhgef2, Arid1a, Arid1b, Arl10, Arl4a, Arl5c, Arl6ip5, Armc9, Arpc1a, Arrb1, Arrb2, Arrdc3, Arsa, Artn, Arx, Asap1, Asb1,
Asb13, Ascl3, Asf1a, Asrgl1, Asxl1, Asxl2, Atad2, Atad5, Atf1, Atf4, Atmin, Atp13a2, Atp1b2, Atp2c2, Atp6v0a1, Atp6v0a2, Atp6v0c, Atxn7l1, Azin1, B3galnt2, B3gnt3, B3gnt7, B4galt3, B9d2, Bach1,
Bahcc1, Bard1, Batf3, Baz1a, Bcat2, Bcl2, Bcl2l13, Bcl3, Bcl9l, Bclaf1, Bid, Birc2, Birc3, Bloc1s3, Blzf1, Bmf, Bnip2, Bnip3, Bop1, Bpgm, Brip1, Brms1, Brms1l, Bsg, Btd, Bzw2,
C1galt1, C1qtnf1, C1qtnf5, C1rl, Cab39, Cabin1, Cables2, Hpca, Calm1, Camsap1, Canx, Cap2, Capn10, Capn12, Capn5, Capns1, Capzb, Carf, Caskin2, Casp6, Casq1, Catsper1, Cbx2, Cc2d1a, Ccdc117,
Ccdc125, Ccdc142, Ccdc157, Ccdc32, Ccdc57, Ccdc6, Ccdc62, Ccdc63, Ccdc74a, Ccdc85c, Ccdc88c, Ccdc93, Ccin, Ccna2, Ccnc, Ccnd3, Ccne1, Ccne2, Ccnjl, Ccnl1, Ccnt1, Cct2, Cct4, Cd180, Cd248,
Cd47, Cd55, Cd6, Cd79b, Cd9, Cdan1, Cdc23, Cdc37l1, Cdc40, Cdc42bpb, Cdc42ep2, Cdc6, Cdca4, Cdcp2, Cdh24, Cdk19, Cdk3, Cdk5rap3, Cdx1, Cebpe, Celf3, Cenpo, Cep350, Cep55, Cerk,
Cfap184, Cflar, Cgrrf1, Chac2, Chchd2, Chd3, Chga, Chmp1b, Chmp4b, Chmp6, Cideb, Cimip2b, Cirbp, Cited4, Cks2, Clca1, Clcc1, Clcn6, Cldn12, Cldn20, Clec4e, Clint1, Clk1, Clk3, Cln8,
Cltc, Clu, Cmpk2, Cmtm7, Cnih2, Cnpy2, Cnpy3, Cnr2, Cog5, Col14a1, Copa, Cops5, Coq10a, Coq10b, Coro1a, Cox17, Cox6a1, Cox6b2, Cox7a1, Coxfa4l2, Cpsf6, Cpt2, Cr1l, Crb2, Creb3l1,
Creb3l3, Creg1, Creld1, Crip2, Crocc, Crygn, Csk, Cst7, Cstb, Cstf3, Ctbs, Ctnna3, Ctse, Cul3, Cul4a, Cul5, Cutc, Cwf19l1, Cxxc5, Cyb5r3, Cygb, Cyp8b1, Cytip, Daam1, Dapk1,
Dazap1, Dbn1, Dcaf10, Dcaf11, Dcakd, Dctn2, Dctn6, Dctpp1, Ddhd1, Ddit3, Ddit4, Ddost, Ddt, Ddx17, Ddx24, Ddx46, Ddx50, Def6, Degs1, Dek, Dennd2c, Derl1, Derl3, Dgka, Dgke,
Dgkz, Dhrs1, Dhrs3, Dhrs4, Dhrs7, Dhrsx, Dhx9, Dido1, Dis3l2, Dkk4, Dlk2, Dlst, Dmrt2, Dnaaf19, Dnajb2, Dnajb7, Dnase1, Dnpep, Dock2, Dohh, Dok2, Dok3, Dpf2, Drc8, Dstn,
Dstyk, Dtnb, Dtnbp1, Dtx3, Dus3l, E2f1, E4f1, Eaf1, Ebf1, Echdc2, Edem3, Eef1e1, Efhd2, Efs, Egfl8, Egr1, Ehbp1l1, Ehd3, Ehhadh, Eid3, Eif1, Eif2ak1, Eif2s2, Eif3c, Eif3d,
Eif3g, Eif4a1, Eif4enif1, Eif4g2, Eif5, Eif5b, Elf3, Ell2, Elmo1, Elovl1, Elovl5, Emid1, Emilin1, Eml4, Enpp5, Epha1, Ephx1, Epx, Erbb2, Erp29, Esam, Espl1, Espnl, Esr1, Esrp2,
Esyt1, Etv6, Evx2, Exoc7, Exosc6, Ext2, Extl3, Ezr, F2, F2r, F2rl2, F2rl3, Fabp6, Fadd, Fahd1, Fam110a, Fam117a, Fam117b, Fam124b, Fam131a, Fam169a, Fam186b, Fam20b, Fam76a, Far1,
Farsb, Fastkd2, Fbxl14, Fbxl19, Fbxl4, Fbxo21, Fbxo33, Fbxo48, Fbxo5, Fbxo7, Fbxo9, Fcer1g, Fcho1, Fcrla, Fech, Fem1a, Fermt3, Fes, Fgd2, Fgf1, Fhl3, Fibcd1, Fkbp10, Fkbp2, Fkbp4,
Fkbp7, Fn3k, Fnbp1l, Fnbp4, Fndc7, Folr1, Foxd4, Foxh1, Foxn2, Frrs1, Fryl, Fstl3, Fth1, Fuca2, Fyn, G3bp1, Gaa, Gadd45b, Gadd45g, Galk1, Galnt2, Gamt, Gas2l1, Gata1, Gata3,
Gbx2, Gchfr, Gclc, Gclm, Gcnt2, Gde1, Gdpd5, Gem, Gfap, Gfi1b, Gfpt1, Ggta1, Gins2, Gins4, Gipc1, Gipr, Glg1, Glipr2, Glrx5, Gls, Glt6d1, Gmds, Gmfg, Gmnn, Gmppb,
Gna11, Gna12, Gna13, Gna15, Gnas, Gng2, Gnpat, Gnptab, Golga5, Golm1, Golph3, Golt1a, Gorasp2, Gosr2, Gp1ba, Gp1bb, Gp9, Gpa33, Gpd1, Gpr107, Gpr150, Gpr171, Gpr183, Gps2, Gpx1,
Gpx4, Grb2, Grk5, Grk6, Gse1, Gstp1, Gstt2, Gtf2a2, Gtf2e2, Gtf2h2, Gtpbp1, Gtpbp2, Hacl2, Hadh, Hapln1, Haus4, Havcr2, Hcfc1, Hcfc2, Hcn2, Ppox, Hdac5, Hdlbp, Hectd1, Hepacam,
Herpud2, Hexim2, Hhla1, Hic1, Hic2, Hint1, Hint3, Hipk1, Hipk2, Hipk4, Hivep1, Hmbs, Hmg20b, Hmga1, Hmox2, Hnrnpab, Hnrnpc, Hnrnph1, Hnrnpr, Hoxb4, Hps4, Hrct1, Hs6st1, Hsbp1l1, Hscb,
Hsd11b2, Hsd17b6, Hsd17b7, Hsdl1, Hspa4, Hspa8, Hspe1, Htr1d, Icam4, Ifi30, Ifih1, Ifitm2, Ifne, Ifngr1, Ifngr2, Ifrd2, Ift20, Igfbp4, Igfbp6, Ikbke, Ikzf2, Il12a, Il13, Il17c, Il1rap,
Il20ra, Il21r, Il9r, Imp4, Impa2, Ing3, Inpp5d, Ints2, Ints5, Ints7, Irf2bp2, Irf6, Irf9, Isoc1, Itfg2, Itga2, Itga2b, Itga4, Itga5, Itgb2, Itgb3, Itm2b, Itpk1, Itpka, Ivns1abp,
Jak2, Jmy, Kat2b, Katna1, Katnb1, Kcna3, Kcne1, Kcne3, Kcng1, Elk3, Kcnip3, Kcnj10, Kcnj11, Kcnk5, Kcnk6, Kcnu1, Kcp, Kctd13, Kctd14, Kctd21, Kctd3, Kdelr2, Kdm3a, Kdm6b, Kdsr,
Khdrbs1, Kif13a, Kif18b, Kif21b, Kif26b, Kif2c, Kif5b, Kifap3, Kiss1r, Klf11, Klf13, Klf16, Klf3, Klf9, Klhdc1, Klhdc2, Klhl24, Klhl9, Kmo, Kpna2, Krabd3, Kri1, Ksr1, Lactb2, Lalba,
Lamb2, Lamp1, Laptm4a, Larp4, Lax1, Lbr, Lck, Lcmt2, Lcor, Ldha, Ldlr, Lemd2, Leng1, Leo1, Leprot, Letm1, Lgals1, Lgals3bp, Lgals9, Lgmn, Llgl1, Lmbrd1, Lmf1, Lmod3, Lpar5,
Lpar6, Lpcat3, Lpin1, Lrrc25, Lrrc41, Lrrc49, Lrrc8a, Lrrc8c, Lrrc8d, Lrrfip2, Lrrk1, Lrtm2, Lsm14b, Lst1, Ltk, Ly6d, Ly6g6f, Lyl1, Lyn, Lypd3, Lyrm2, Lyst, Lzts2, M6pr, Madd,
Mageb3, Malt1, Maml3, Mamstr, Man2a2, Man2b2, Manbal, Map1lc3b, Map2k2, Map2k3, Map3k3, Map3k6, Mapk14, Mapk8ip1, Mapk8ip2, Mark4, Mat2a, Mbd2, Mcl1, Mcm6, Mcrs1, Mdfic, Mdm2, Me2, Med10,
Med11, Med19, Med23, Med9, Mertk, Metap2, Mettl3, Mex3d, Mfap2, Mff, Mfge8, Mgat4b, Mgrn1, Mical3, Micall2, Mif4gd, Miip, Mitd1, Mitf, Mlec, Mllt3, Mllt6, Mlph, Mmp19, Mocs1,
Mgat1, Mphosph8, Mpp2, Mpp3, Mppe1, Mrap, Mrm1, Mrpl11, Mrpl55, Mrps16, Mrps25, Msi1, Msmb, Msmp, Mtch1, Mtfr1, Mthfd1l, Mthfd2, Mtss1, Muc20, Mxi1, Myb, Mycbp2, Mycn, Myh9,
Myl9, Mynn, Myo18a, Myo1c, Myo1e, Naa30, Nadk, Naglu, Nanp, Narf, Nat8, Nbn, Ncam2, Ncdn, Ncf1, Nckap1l, Ncln, Ncoa4, Ndc80, Ndst1, Ndufa6, Ndufb3, Ndufb6, Ndufs2, Ndufs7, Nedd4,
Neil1, Nek7, Nek8, Neurl3, Nfatc1, Nfatc2, Nfe2, Nfe2l2, Nfil3, Nfkb1, Nfxl1, Nfya, Nherf4, Nhp2, Ninj1, Ninl, Nipa1, Nisch, Nlk, Nlrc3, Nme1, Nmnat3, Nmt1, Nodal, Nop10,
Nop16, Nos1ap, Nos3, Npm3, Nprl3, Nqo2, Nr1h2, Nr1h3, Nr5a1, Nrap, Nrgn, Nrm, Nrp2, Nsmaf, Nt5dc1, Nt5dc3, Nt5m, Ntn3, Nuak1, Nuak2, Nucb1, Nucks1, Nudcd3, Nudt13, Nudt15,
Nudt9, Nupr1, Nus1, Oas3, Oaz1, Ocln, Ogfrl1, Ogt, Olr1, Omp, Id3, Orai3, Osbp, Osgin2, Osm, Ostm1, Otop1, Otop2, Otop3, Otos, Otud5, Ovol1, Oxnad1, P2rx1, P2ry14,
P4hb, Pabpc4, Pabpn1l, Pacsin3, Padi3, Pafah1b3, Pak1ip1, Pank4, Papolg, Paqr7, Pard3b, Park7, Parl, Parp14, Parp16, Parvb, Pax6, Pbx1, Pcbp2, Pdcl3, Pde10a, Pdgfrb, Pdhb, Pdlim1, Pdlim2,
Pear1, Pepf, Per2, Pes1, Pf4, Pfkl, Pgam1, Pgam2, Pgp, Phf14, Phf19, Phf2, Phf21b, Phospho2, Phyhd1, Pi16, Pi4ka, Picalm, Pign, Pigq, Pik3r1, Pik3r6, Pink1, Pisd, Pitpna,
Pitpnc1, Pitrm1, Pja1, Pkd2l1, Pkd2l2, Pkig, Pkn1, Pknox1, Pkp4, Pla2g10, Pla2g2a, Pla2g3, Plac8, Plcb2, Plcb4, Plek, Plek2, Plekha6, Plekhg3, Plekhm1, Plekhm3, Plekho2, Plin1, Plin3, Plk5,
Plscr2, Plxdc1, Plxnc1, Plxnd1, Pml, Pmm1, Pnma1, Pnn, Pnpla6, Pnpla8, Pofut1, Pofut2, Pola2, Pole, Polg, Polr3e, Polr3k, Pop1, Ppa1, Ppan, Ppfia4, Ppid, Ppif, Ppil4, Ppm1a,
Ppm1e, Ppp1ca, Ppp1r12a, Ppp1r12c, Ppp1r13b, Ppp1r15a, Ppp1r15b, Ppp1r2, Ppp1r9b, Ppp2r1b, Ppp2r5b, Ppt2, Prdm10, Prdm11, Prdm15, Prdx3, Prdx6, Prep, Prkaa1, Prkag1, Prkar1a, Prkra, Prmt6, Proca1, Prodh2,
Prokr1, Prpf4b, Prph2, Prr12, Prr7, Prrc1, Prrt1, Prss22, Prss50, Prtn3, Psmb8, Psmd11, Psme3, Psmg2, Psmg3, Ptch1, Ptger2, Ptma, Ptpn12, Ptpn7, Ptpre, Ptprh, Ptprs, Pttg1, Pttg1ip,
Pwp2, Pwwp2a, Pwwp2b, Pxmp2, Pxmp4, Pycr2, Pygl, Qser1, Rab11a, Rab21, Rab27b, Rab35, Rab36, Rab3il1, Rab40c, Rab42, Rab5b, Rab8b, Rabggta, Rabggtb, Rac2, Rad1, Rad17, Rad23a, Rad50,
Rala, Ralbp1, Ramp1, Rap1gds1, Rapgef6, Rapsn, Rara, Rasgrp2, Rassf3, Raver1, Rb1cc1, Rbck1, Rbm45, Rbm4b, Rbms2, Rcc2, Rcn3, Rcor1, Rcor2, Rec8, Reep2, Reep6, Rel, Rest, Retsat,
Rfc2, Rfc5, Rfesd, Rffl, Rfx2, Rgs10, Rgs13, Rgs18, Rgs2, Rgs5, Rhag, Rhbdd3, Rhod, Rhof, Rictor, Rint1, Riok3, Rlf, Rnase6, Rnasek, Rnasel, Rnf126, Rnf138, Zfp36, Rnf149,
Rnf186, Rnf222, Rnf44, Rnft2, Rnpc3, Robo3, Rogdi, Rom1, Rorc, Rpe, Rpf2, Rpl14, Rpl19, Rpl26, Rpl3, Rpl35, Rpl38, Rpl41, Rpp25, Rps12, Rps20, Rps29, Rps6ka2, Rps6ka3, Rps9,
Rptor, Rrbp1, Rrp15, Rufy1, Runx1, S100z, S1pr1, S1pr2, S1pr3, Sac3d1, Samd14, Samd4b, Samd8, Samsn1, Sart1, Sass6, Sbf2, Scamp4, Scarb1, Scly, Scrt1, Scrt2, Sct, Scyl2, Scyl3,
Sdhb, Sec14l1, Sec14l2, Sec23ip, Sema4a, Sema4c, Senp7, Serpine1, Sertad2, Sesn2, Sesn3, Set, Setx, Wbp4, Sf3a1, Sf3a2, Sf3b1, Sfpq, Sgms1, Sgsh, Sh2b1, Sh2d4a, Sh2d4b, Sh3gl1, Sh3glb2,
Shank3, She, Shkbp1, Shq1, SIGLEC5, Sik3, Sike1, Sipa1, Sipa1l1, Sirt2, Sirt3, Six1, Slamf1, Slc11a2, Slc12a4, Slc13a2, Slc16a1, Slc16a10, Slc16a13, Slc16a6, Slc17a4, Slc18a2, Slc19a2, Slc22a23, Slc22a3,
Slc23a3, Slc25a15, Slc25a17, Slc25a23, Slc25a33, Slc25a42, Slc25a44, Slc29a1, Slc2a7, Slc2a8, Slc30a10, Slc32a1, Slc35a1, Slc35a3, Slc38a12, Slc38a5, Slc38a8, Slc39a4, Slc39a5, Slc39a8, Slc40a1, Slc41a3, Slc43a1, Slc43a2, Slc43a3,
Slc45a1, Slc46a3, Slc48a1, Slc6a9, Slc7a6, Slc9a1, Slmap, Smad3, Smad5, Smap1, Smap2, Smarcc1, Smg7, Smndc1, Smtnl2, Smyd1, Smyd2, Smyd3, Snca, Snn, Snrnp25, Snrpe, Sntn, Snupn, Snw1,
Snx15, Soat1, Sord, Sos1, Sox4, Sp1, Sp3, Sp4, Sp6, Sp7, Spag7, Sparc, Spatc1, Spats1, Spef1, Spin4, Spns2, Spred2, Srd5a3, Add1, Srebf2, Srgn, Srpk2, Srrm1, Ssbp3,
Ssh1, Ssrp1, Ssx2ip, St3gal6, St6galnac6, St8sia4, Stab1, Stab2, Stac3, Stam, Stard10, Stard3, Stard4, Stat2, Stil, Stim1, Stk11, Stk24, Stk25, Stk31, Stmn4, Stom, Stox1, Stx11, Sun1,
Surf6, Syngr1, Synj2, Synj2bp, Sys1, Syt5, Tab1, Tac4, Taf8, Tal1, Taldo1, Tapbpl, Tarbp1, Tatdn1, Tbc1d15, Tbc1d24, Tbc1d25, Tbc1d7, Tbc1d9b, Tbcc, Tbl1x, Tbl3, Tcea1, Tcf20, Tcf25,
Tcf3, Tcn2, Tcp11l2, Tcp11, Tdrd3, Terf1, Tesc, Tfam, Tfip11, Tfpi, Tgm2, Thra, Thrap3, Thtpa, Thumpd3, Tia1, Ticam2, Timm10, Timm17a, Tk1, Tkt, Tlk1, Tm4sf5, Tm6sf2, Tm7sf3,
Tmbim6, Tmco1, Tmco4, Tmed3, Tmem101, Tmem107, Tmem108, Tmem116, Tmem120b, Tmem127, Tmem128, Tmem130, Tmem140, Tmem143, Tmem14a, Tmem14c, Tmem150a, Tmem151b, Tmem164, Tmem179b, Tmem183a, Tmem184a, Tmem184b, Tmem184c, Tmem205,
Tmem222, Tmem231, Tmem278, Tmem40, Tmem64, Tmem9, Tmod3, Tmpo, Tmprss9, Tmsb4x, Tmub1, Tnfaip2, Tnfrsf13b, Tnfrsf14, Tnfrsf4, Tnfsf10, Tnfsf14, Tnip2, Tnk1, Tnk2, Tnks, Tnni1, Tnni2, Tnrc6c, Tob2,
Tomm7, Top2a, Top2b, Top3a, Tor3a, Lcp1, Tpm4, Traf3ip2, Trafd1, Trap1, Trappc10, Trappc2, Trappc6b, Treh, Trem2, Treml1, Treml4, Trerf1, Trim25, Trim40, Trim58, Trim8, Triobp, Trip12, Trip6,
Trmt6, Trpc6, Trpm2, Trps1, Tsc2, Tsc22d3, Tsen2, Tsn, Tspan13, Tspan14, Tspan31, Tspan33, Tspan5, Ttc12, Ttc32, Ttc34, Ttc39a, Ttf1, Ttll12, Ttyh2, Ttyh3, Tuba1c, Tuba8, Tubal3, Tubb1,
Txn2, Txndc11, Tyms, Uba3, Ubash3a, Ube2g2, Ube2h, Ube2l3, Ube2o, Ube2t, Ube2v1, Uba52, Ublcp1, Ubp1, Ubr5, Ubxn1, Ubxn11, Uggt1, Unc119, Unc45b, Unc93b1, Ung, Unkl, Upk1a, Uqcrc1,
Urm1, Urod, Usf1, Usp15, Usp2, Usp45, Usp46, Usp48, Usp9x, Utp6, Vamp8, Vash1, Vash2, Vasp, Vat1, Vkorc1l1, Vma22, Vopp1, Vps37b, Vps45, Vps4b, Blm, Vps53, Vti1b, Wasf2,
Wbp2, Wdr5, Wdr86, Wdr91, Wfdc13, Wipi2, Wnk4, Wnt4, Wnt8a, Wrap53, Wrn, Wrnip1, Wsb2, Wwc2, Xbp1, Xpo7, Xpr1, Xrcc4, Yars2, Ybx2, Ydjc, Yeats4, Yipf6, Ypel4, Ythdf2,
Ywhaz, Yy1, Zbtb11, Zbtb12, Zbtb25, Zbtb3, Zbtb45, Zbtb46, Zbtb7a, Zbtb7b, Zbtb8a, Zc3h12a, Zc3h4, Zcchc24, Zcchc4, Zcchc9, Zdhhc17, Zdhhc5, Zeb2, Zfand3, Zfand5, Zfp1, Zfp36l2, Zfyve26, Zfyve28,
Zkscan1, Zmynd8, Zpbp2, Zswim6

Study: PMID:22383799
